Organism: Homo sapiens
Source: miEAA, NPInter mature

microRNAs (1):
hsa-miR-106a-3p

microRNA set: RP11-467L20.9
